Srebf1
Mus musculus, miEAA, TransmiR Transcription factors precursor

microRNAs (69):
mmu-mir-1896, mmu-mir-6965, mmu-mir-1951, mmu-mir-203, mmu-mir-491, mmu-mir-7664, mmu-mir-147, mmu-mir-7085, mmu-mir-3079, mmu-mir-12178, mmu-mir-6900, mmu-mir-5134, mmu-mir-713, mmu-mir-130c, mmu-mir-5615-1, mmu-mir-7006, mmu-mir-101c, mmu-mir-7660, mmu-mir-8103, mmu-mir-12202, mmu-mir-700, mmu-mir-130a, mmu-mir-1970b, mmu-mir-7044, mmu-mir-6236,
mmu-mir-12193, mmu-mir-33, mmu-mir-3060, mmu-mir-3569, mmu-mir-103-1, mmu-mir-7037, mmu-mir-12186, mmu-mir-681, mmu-mir-5104b, mmu-mir-6921, mmu-mir-6998, mmu-mir-203b, mmu-mir-7674, mmu-mir-1938, mmu-mir-6922, mmu-mir-7658, mmu-mir-3065, mmu-mir-8106, mmu-mir-130b, mmu-mir-320, mmu-mir-7052, mmu-mir-7002, mmu-mir-8090, mmu-mir-6907, mmu-mir-762,
mmu-mir-3086, mmu-mir-193b, mmu-mir-5046, mmu-mir-6896, mmu-mir-7069, mmu-mir-12205, mmu-mir-5615-2, mmu-mir-301b, mmu-mir-6992, mmu-mir-6967-1, mmu-mir-568, mmu-mir-185, mmu-mir-702, mmu-mir-3081, mmu-mir-1962, mmu-mir-6937, mmu-mir-7021, mmu-mir-3103, mmu-mir-6538
